Organism: Homo sapiens
Source: miEAA, miRPathDB GO Molecular function mature

microRNAs (2):
hsa-miR-4512, hsa-miR-324-3p

microRNA set: porin activity
